microRNA set: GO0032320 positive regulation of ras gtpase activity
Species: Rattus norvegicus
Database: miEAA, miRWalk GO mature

microRNAs (3):
- rno-miR-132-3p
- rno-miR-212-3p
- rno-miR-335
